spindle pole body duplication (GO:0030474)
Saccharomyces cerevisiae, YeastEnrichr library GO Biological Process 2018

Set type: genes annotated to a Gene Ontology biological process

Genes (16):
BBP1, CDC31, CDC37, DSK2, KAR1, MPS1, MPS2, MPS3, NBP1, NDC1, POM152, POM34, SFI1, SPC29, SPC42, SPO1
